GO term: dTMP kinase activity
Species: Xenopus laevis
Database: Gene Ontology annotations
Description: Catalysis of the reaction: dTMP + ATP = dTDP + ADP.
Identifier: GO:0004798
Synonyms: thymidylate kinase activity
Parent terms: is a deoxynucleoside phosphate kinase activity, ATP as phosphate donor
Aspect: molecular function
Evidence codes: IEA electronic annotation

Genes annotated directly (3):
- cmpk2.L (cytidine monophosphate (UMP-CMP) kinase 2, mitochondrial L homeolog): enables, IEA
- cmpk2.S (cytidine monophosphate (UMP-CMP) kinase 2, mitochondrial S homeolog): enables, IEA
- dtymk.S (deoxythymidylate kinase S homeolog): enables, IEA
